SPPL2B
Homo sapiens, Harmonizome dataset Pathway Commons Protein-Protein Interactions

signal peptide peptidase like 2B. This gene encodes a member of the GXGD family of aspartic proteases. The GXGD proteases are transmembrane proteins with two conserved catalytic motifs localized within the membrane-spanning regions. This enzyme localizes to endosomes, lysosomes, and the plasma membrane. It cleaves the transmembrane domain of tumor necrosis factor alpha to release the intracellular domain, which triggers cytokine expression in the innate and adaptive immunity pathways. Multiple transcript variants encoding different isoforms have been found for this gene. [provided by RefSeq, Jul 2008] (NCBI Entrez Gene Database, 56928)

Link: http://www.ncbi.nlm.nih.gov/gene/56928
Set type: interacting protein
Association: protein-protein associations from low-throughput or high-throughput protein-protein interaction data
Measurement: association by data aggregation

Genes (2):
- NRF1 (nuclear respiratory factor 1)
- TFRC (transferrin receptor)
